# RO-106-9920

Organism: Homo sapiens
Source: DGIdb

Targets (6):
- CYP1A2 (cytochrome P450 family 1 subfamily A member 2): DTC
- TP53 (tumor protein p53): DTC
- USP1 (ubiquitin specific peptidase 1): DTC
- ALDH1A1 (aldehyde dehydrogenase 1 family member A1): DTC
- HPGD (15-hydroxyprostaglandin dehydrogenase): DTC
- VDR (vitamin D receptor): DTC
